PMC3117391__F3
Homo sapiens, Harmonizome dataset PFOCR Pathway Figure Associations 2024

Pathway for getifinib and docetaxel to generate the synergistic effects on KRT8 (Pathway Figure Optical Character Recognition, )

Study: PMC3117391
Link: https://pfocr.wikipathways.org/figures/PMC3117391__F3.html
Set type: pathway
Association: protein-pathway associations extracted from figures in published literature
Measurement: association by literature curation

Genes (24):
RAF1, SOCS3, MAPK3, MAPK1, JAK1, MAPK14, PRKACA, SOS1, TP53, JAK2, STAT3, BNIP2, EGFR, CASP3, RRAS2, JUN, PRKCD, FGFR3, SRC, RAC1, PIN1, HRAS, BCL2, PTK2
